antigen processing and presentation of peptide antigen via MHC class II
Homo sapiens, Gene Ontology annotations

The process in which an antigen-presenting cell expresses a peptide antigen on its cell surface in association with an MHC class II protein complex. The peptide antigen is typically, but not always, processed from a whole protein.

Identifier: GO:0002495
Synonyms: peptide antigen processing and presentation via MHC class II
Parent terms: is a antigen processing and presentation of peptide or polysaccharide antigen via MHC class II; is a antigen processing and presentation of peptide antigen
Child terms with annotated genes: antigen processing and presentation of endogenous peptide antigen via MHC class II (2); peptide antigen assembly with MHC class II protein complex (16); antigen processing and presentation of exogenous peptide antigen via MHC class II (27)
Aspect: biological process
Evidence codes: IBA biological aspect of ancestor; IDA direct assay; IEA electronic annotation

Genes annotated directly (3):
- MARCHF8 (membrane associated ring-CH-type finger 8): involved in, IBA
- MARCHF1 (membrane associated ring-CH-type finger 1): involved in, IDA PMID:18389477; IBA
- AP3B1 (adaptor related protein complex 3 subunit beta 1): involved in, IEA

Further genes annotated to more specific terms (27):
- B2M (beta-2-microglobulin)
- CTSD (cathepsin D)
- CTSE (cathepsin E)
- CTSF (cathepsin F)
- CTSL (cathepsin L)
- CTSS (cathepsin S)
- CTSV (cathepsin V)
- DNM2 (dynamin 2)
- FCGR2B (Fc gamma receptor IIb)
- HLA-DMA (major histocompatibility complex, class II, DM alpha)
- HLA-DMB (major histocompatibility complex, class II, DM beta)
- HLA-DOA (major histocompatibility complex, class II, DO alpha)
- HLA-DOB (major histocompatibility complex, class II, DO beta)
- HLA-DPA1 (major histocompatibility complex, class II, DP alpha 1)
- HLA-DPB1 (major histocompatibility complex, class II, DP beta 1)
- HLA-DQA1 (major histocompatibility complex, class II, DQ alpha 1)
- HLA-DQA2 (major histocompatibility complex, class II, DQ alpha 2)
- HLA-DQB1 (major histocompatibility complex, class II, DQ beta 1)
- HLA-DQB2 (major histocompatibility complex, class II, DQ beta 2)
- HLA-DRA (major histocompatibility complex, class II, DR alpha)
- HLA-DRB1 (major histocompatibility complex, class II, DR beta 1)
- HLA-DRB3 (major histocompatibility complex, class II, DR beta 3)
- HLA-DRB4 (major histocompatibility complex, class II, DR beta 4)
- HLA-DRB5 (major histocompatibility complex, class II, DR beta 5)
- IFI30 (IFI30 lysosomal thiol reductase)
- LGMN (legumain)
- PIKFYVE (phosphoinositide kinase, FYVE-type zinc finger containing)
